Disease: neurodevelopmental disorder with variable motor and speech impairment
Species: Mus musculus
Database: Alliance of Genome Resources disease annotations
Description: An autosomal dominant intellectual developmental disorder characterized by delayed psychomotor development and hypotonia apparent from early infancy, resulting in feeding difficulties, ataxic gait or inability to walk, delayed or absent speech development, and impaired intellectual development that has material basis in heterozygous mutation in the DHX30 gene on chromosome 3p21.
Identifier: DOID:0070756
Synonyms: DHX30-RELATED CONDITION; NEDMIAL
Parent terms: is a autosomal dominant intellectual developmental disorder; is a language disorder
Evidence codes: IEA electronic annotation

Associated genes (1):
- Dhx30 (DExH-box helicase 30): implicated via orthology, IEA based on DHX30 (Hsa)
